# Cer(d18:0/20:0)

Organism: Homo sapiens
Source: Harmonizome dataset HMDB Metabolites of Enzymes
Set type: metabolite
Association: protein-metabolite associations by manual literature curation
Measurement: association by literature curation

Genes (64):
ABCA7, ACER1, ACER2, ASAH1, ASAH2, ASAH2B, B3GALT5, B3GNT5, CD1A, CD1B, CD1C, CD1D, CD1E, CERK, CERS1, CERS5, CERT1, CPTP, ENPP7, GALC, GBA1, GBA2, GBGT1, GLTP, GLTPD2,
GM2A, GPAA1, KLRB1, LBP, NPC2, NSMAF, PIGA, PIGB, PIGC, PIGF, PIGG, PIGH, PIGK, PIGL, PIGM, PIGN, PIGO, PIGP, PIGQ, PIGS, PIGT, PIGU, PIGV, PIGW, PIGX,
PIGY, PIGZ, PLEKHA8, PLEKHA8P1, SGMS1, SGMS2, SGPL1, SMPD1, SMPD2, SMPD3, SMPD4, SPHK1, UGCG, UGT8

Link: http://www.hmdb.ca/metabolites/HMDB11764
